microRNA set: AC010970.2
Species: Homo sapiens
Database: miEAA, NPInter mature

microRNAs (32):
- hsa-miR-134-5p
- hsa-miR-139-3p
- hsa-miR-149-3p
- hsa-miR-193b-3p
- hsa-miR-212-5p
- hsa-miR-221-3p
- hsa-miR-224-5p
- hsa-miR-25-3p
- hsa-miR-296-3p
- hsa-miR-299-3p
- hsa-miR-3064-3p
- hsa-miR-3118
- hsa-miR-324-3p
- hsa-miR-326
- hsa-miR-330-3p
- hsa-miR-3529-5p
- hsa-miR-363-5p
- hsa-miR-367-3p
- hsa-miR-376a-3p
- hsa-miR-376b-3p
- hsa-miR-384
- hsa-miR-495-3p
- hsa-miR-551a
- hsa-miR-551b-5p
- hsa-miR-5688
- hsa-miR-582-3p
- hsa-miR-6504-3p
- hsa-miR-7-2-3p
- hsa-miR-874-3p
- hsa-miR-877-3p
- hsa-miR-92a-1-5p
- hsa-miR-92b-3p
